Transcription factor: NKX6-3 (NK6 homeobox 3)
Species: Homo sapiens
Database: ChEA3 tissue library, retina
Content: genes co-expressed with the factor in samples of this tissue

Co-expressed genes (300):
RP11-535M15.2 DUSP26 CALN1 KCNIP4 CAMKV LHFPL4 FAM120A2P CHGA AMER3 PODXL2 GLT1D1 CHRNB2 RAP1GDS1 TMEM179 SH2D2A TSPYL5 PLPP7 FBLL1 GPHN CAMK2B ADAP1 DTX1 BRSK2 NPM2 PGA5
TMEM74 AMPH PGBD5 FNDC9 RIPPLY2 CNTFR PELI2 KCNH2 DNAJC12 PCDHAC1 GPRIN1 SLC25A12 HPCA GABRB3 CKMT1B GPR162 KIAA1614 COBL HTR6 TUBB2A REEP2 LZTS1 SLC1A1 SAMD11 GABRG2
TUB EXTL1 RADIL ESRRG NEIL2 TOMM70 IMPDH1 RAB3C MAPK8IP1 KRT8P30 AC055876.1 ANKRD20A10P GDAP1 VWC2L CNST RUNDC3A MAP10 PCDHA8 APBB1 GPR150 C10orf95 IGSF21 LYG2 GRK4 JAM3
LRTM2 CKMT1A PLCH2 KCNK9 ZDHHC22 SLC25A22 RP11-369K16.1 ELP3 SNTG2 SLC35F1 CPLX2 TMCC2 RP11-863K10.4 TCERG1L RP11-96L14.7 TECPR1 ABLIM2 GLMN CFC1 GPR148 KCNB2 MGAT3 FAM78A CKB MLH3
PSD PDZD4 RP11-136C24.3 ELMOD1 HINT2 FAM43B DNM1 NGB MADD ACVR1B INTS10 KCNJ11 RP11-545A16.3 SCMH1 MYT1L RIMS4 LINGO3 MTMR7 PRM3 ASCL5 CLK3P2 RP11-432I13.6 ST8SIA1 FABP6 KCNN2
WNT10A KIF1A ATP8A2 PARP1 CCDC92B CPLX3 CACNA2D2 RASGEF1C MDGA2 GPRIN3 PFKM GUK1 SYBU SLC1A2 PTPRN ALMS1 SYP RGS16 CHD5 ANKS1A IK NECAP1 MTURN LHX3 AP3M2
CHGB LRRC34 MOAP1 LNP1 NR5A1 DRC9 SERTM1 PRR35 DNAJC6 TRAJ48 NRL RP11-73B2.6 AL135791.1 STMN3 DIRAS2 NRXN2 RP11-262H14.5 RP3-366N23.4 BRINP1 FAM163A EVL BTRC CALHM6 TBCC GCK
NTNG2 APBA2 DCLK3 CCDC177 FAM163B RP11-554D14.2 RP11-592H6.3 DRD1 N4BP3 HEATR5B XPO4 KIFAP3 CRHR2 GNAT2 GASK1A KCNA3 PCDHA1 RP11-334A14.2 FBXO41 CRYZP2 KLHL8 SSX2IP FBXL21P PLPPR5 AGAP1
PTPRN2 FAM234B TRPV1 ACSL6 CDKL2 RASA4CP CFAP46 LRFN2 SLC8A2 FBXO21 C1QL3 EML5 RCC2P6 RP11-346J10.2 LRRC8B NUPR2 TAFA5 DRD5 AANAT RP11-119H12.5 RP11-1319K7.1 RP11-195E2.2 RALGAPA1P1 AL022397.1 UROC1
TAGLN3 GRM3 AC008074.5 CARTPT DOK6 FAM89A TRIM51CP HRH3 AC068135.1 ABHD10 SCAMP5 CYTH1 HMGN1P7 RAB39A GABRR2 ATP6V1B2 KDM4E PIK3R4 PCDHA3 SERF1A TOGARAM1 WDR47 DNAJC18 EPHB6 LAMP5
ZNF727 ENHO GSG1 PCDHA7 PTPRU SLC8A3 UNC13B TOMM40L MARK1 AMIGO1 ATP6V1G2 TMCC1 CAMTA1 MRPL35 NPTX2 CNRIP1 PCDHA13 GPRASP1 CACNA1B DPY19L2P2 AC004556.1 TMEM221 STK32C SYNDIG1L VSTM2A
SVOP CTNNBIP1 DNM3 SERF1B GBA2 CFAP210 CTD-2285G11.1 UNC93B6 RIIAD1 TULP4 THSD7B ZNF79 PWWP2A MEIKIN CIPC CABP2 SCRN1 UQCC2 BIN1 PPP1R9A EPHA10 CDH23 SMIM45 PLPPR4 GTF3AP5
